Organism: Homo sapiens
Source: miEAA, NPInter mature

microRNAs (67):
- hsa-miR-101-3p
- hsa-miR-106a-3p
- hsa-miR-1226-3p
- hsa-miR-1261
- hsa-miR-1275
- hsa-miR-129-2-3p
- hsa-miR-132-3p
- hsa-miR-1323
- hsa-miR-135b-3p
- hsa-miR-142-3p
- hsa-miR-15a-3p
- hsa-miR-17-3p
- hsa-miR-181a-3p
- hsa-miR-181c-3p
- hsa-miR-190a-5p
- hsa-miR-190b-5p
- hsa-miR-192-3p
- hsa-miR-194-5p
- hsa-miR-1972
- hsa-miR-200b-3p
- hsa-miR-200c-3p
- hsa-miR-20a-3p
- hsa-miR-20b-3p
- hsa-miR-212-3p
- hsa-miR-215-5p
- hsa-miR-2861
- hsa-miR-302b-3p
- hsa-miR-302c-3p
- hsa-miR-302d-3p
- hsa-miR-3065-3p
- hsa-miR-30a-3p
- hsa-miR-30b-3p
- hsa-miR-30c-1-3p
- hsa-miR-30d-3p
- hsa-miR-30e-3p
- hsa-miR-3121-3p
- hsa-miR-3142
- hsa-miR-3143
- hsa-miR-3145-3p
- hsa-miR-3174
- hsa-miR-4260
- hsa-miR-4274
- hsa-miR-4279
- hsa-miR-4282
- hsa-miR-429
- hsa-miR-4307
- hsa-miR-495-3p
- hsa-miR-503-5p
- hsa-miR-505-3p
- hsa-miR-520g-3p
- hsa-miR-520h
- hsa-miR-543
- hsa-miR-548h-5p
- hsa-miR-548k
- hsa-miR-548l
- hsa-miR-548o-3p
- hsa-miR-570-3p
- hsa-miR-579-3p
- hsa-miR-591
- hsa-miR-617
- hsa-miR-637
- hsa-miR-641
- hsa-miR-649
- hsa-miR-7-1-3p
- hsa-miR-7-2-3p
- hsa-miR-744-3p
- hsa-miR-888-3p

microRNA set: LIMS1
